Organism: Homo sapiens
Source: miEAA, NPInter precursor

microRNAs (1):
- hsa-mir-216b

microRNA set: NONHSAG026857
